Mastocytosis Systemic
Homo sapiens, miEAA, MNDR precursor

microRNAs (12):
- hsa-mir-1184-1
- hsa-mir-124-2
- hsa-mir-124-3
- hsa-mir-151a
- hsa-mir-1972-1
- hsa-mir-203a
- hsa-mir-371a
- hsa-mir-451a
- hsa-mir-486-1
- hsa-mir-509-1
- hsa-mir-663a
- hsa-mir-664a
